# superior temporal gyrus development

Organism: Mus musculus
Source: Gene Ontology annotations
Aspect: biological process
Evidence codes: IEA electronic annotation; ISO sequence orthology

The process whose specific outcome is the progression of the superior temporal gyrus over time, from its formation to the mature structure. The superior temporal gyrus is a portion of the cerebral cortex that extends from the lateral sulcus to the superior temporal sulcus.

Genes annotated directly (1):
- Gsk3b (glycogen synthase kinase 3 beta): involved in, IEA; ISO

Identifier: GO:0071109
Parent terms: is a animal gross anatomical part developmental process; part of cerebral cortex development
